# TTNPB TTD 00011595

Organism: Homo sapiens
Source: Enrichr library DSigDB
Set type: genes related to a drug: targets, kinase assay hits, perturbation signatures and literature links
Resource: http://tanlab.ucdenver.edu/DSigDB/DSigDBv1.0/

Genes (21):
- CYP2C19 (cytochrome P450 family 2 subfamily C member 19)
- MDM2 (MDM2 proto-oncogene)
- GMNN (geminin DNA replication inhibitor)
- RARB (retinoic acid receptor beta)
- RXRA (retinoid X receptor alpha)
- EHMT2 (euchromatic histone lysine methyltransferase 2)
- HSD17B10 (hydroxysteroid 17-beta dehydrogenase 10)
- PTGER2 (prostaglandin E receptor 2)
- CYP2D6 (cytochrome P450 family 2 subfamily D member 6 (gene/pseudogene))
- RARG (retinoic acid receptor gamma)
- CFTR (CF transmembrane conductance regulator)
- DNMT1 (DNA methyltransferase 1)
- MDM4 (MDM4 regulator of p53)
- NFKB1 (nuclear factor kappa B subunit 1)
- USP1 (ubiquitin specific peptidase 1)
- POLI (DNA polymerase iota)
- PLK1 (polo like kinase 1)
- RARA (retinoic acid receptor alpha)
- FASN (fatty acid synthase)
- NFE2L2 (NFE2 like bZIP transcription factor 2)
- ADAM17 (ADAM metallopeptidase domain 17)
